Disease: Chronic Hepatitis
Species: Mus musculus
Database: Rat Genome Database disease ontology annotations
Description: INFLAMMATION of the LIVER with ongoing hepatocellular injury for 6 months or more, characterized by NECROSIS of HEPATOCYTES and inflammatory cell (LEUKOCYTES) infiltration. Chronic hepatitis can be caused by viruses, medications, autoimmune diseases, and other unknown factors.
Identifier: DOID:9008510
Synonyms: chronic active hepatitis; chronic persistent hepatitis; cryptogenic chronic hepatitis
Parent terms: is a hepatitis
Child terms with annotated genes: drug-induced hepatitis (5); autoimmune hepatitis (41); Chronic Hepatitis C (91); Chronic Hepatitis B (64)
Evidence codes: IEP expression pattern; ISO sequence orthology

Genes annotated directly (30):
- Acta2 (actin alpha 2, smooth muscle, aorta): ISO from CTD PMID:22879914
- Atox1 (antioxidant 1 copper chaperone): ISO from CTD PMID:25053573
- Atp7a (ATPase, copper transporting, alpha polypeptide): ISO from CTD PMID:25053573
- Casp3 (caspase 3): ISO from CTD PMID:22879914
- Cat (catalase): ISO from CTD PMID:25053573
- Ccs (copper chaperone for superoxide dismutase): ISO from CTD PMID:25053573
- Commd1 (COMM domain containing 1): ISO from CTD PMID:22879914
- Cox17 (cytochrome c oxidase assembly protein 17, copper chaperone): ISO from CTD PMID:25053573
- Cp (ceruloplasmin): ISO from CTD PMID:25053573
- Dmd (dystrophin, muscular dystrophy): ISO from ClinVar PMID:16770791
- Gnmt (glycine N-methyltransferase): ISO from CTD PMID:19146867
- Gpx1 (glutathione peroxidase 1): ISO from CTD PMID:25053573
- Hgf (hepatocyte growth factor): ISO from CTD PMID:22879914
- Ifna2 (interferon alpha 2): ISO from CTD PMID:15516819
- Kit (Kit proto-oncogene receptor tyrosine kinase): ISO PMID:24331700
- Krt19 (keratin 19): ISO from CTD PMID:22879914
- Krt7 (keratin 7): ISO from CTD PMID:22879914
- Met (met proto-oncogene, receptor tyrosine kinase): ISO from CTD PMID:22879914 | severity, ISO PMID:8778194
- Mir21a (microRNA 21a): ISO PMID:21749846
- Mki67 (antigen identified by monoclonal antibody Ki 67): ISO from CTD PMID:22879914
- Nos2 (nitric oxide synthase 2, inducible): IEP PMID:21947361
- Phka2 (phosphorylase kinase alpha 2): ISO from ClinVar PMID:10330341
- Pik3cd (phosphatidylinositol-4,5-bisphosphate 3-kinase catalytic subunit delta): ISO from ClinVar PMID:28492532
- Plat (plasminogen activator, tissue): ISO PMID:1909901
- Shc1 (src homology 2 domain-containing transforming protein C1): ISO PMID:15375560
- Smad2 (SMAD family member 2): ISO from CTD PMID:22879914
- Sod1 (superoxide dismutase 1, soluble): ISO from CTD PMID:25053573
- Stat3 (signal transducer and activator of transcription 3): ISO from CTD PMID:22879914
- Tgfb1 (transforming growth factor, beta 1): ISO from CTD PMID:22879914
- Vwf (Von Willebrand factor): ISO PMID:25715487

Further genes annotated to more specific terms (140):
Abca1, Abcb11, Abcb1a, Abcc2, Ace, Adar, Adipoq, Aicda, Aldob, Ang, Apoa1, Apoe, Aurka, Birc3, C1s1, C2, Ccl2, Ccl5, Ccn2, Ccnd1, Ccnd2, Ccr5, Cd163, Cd1d1, Cd209b,
Cd226, Cd274, Cemip2, Cldn1, Cpt1a, Crp, Ctla4, Cxcl1, Cxcl10, Cxcl15, Cxcl3, Cyp27b1, Cyp2d22, Cyp2d9, Cyp2e1, Dnase1, Eif2ak3, F2, Fas, Fasl, Foxp3, Ggt1, Gpt, Gpt2, Gstm1,
Gstt1, H2-Aa, H2-Ab1, H2-Eb1, H2-Pa, Hmgcr, Hp, Hras, Ido1, Ifna, Ifng, Ifnl2, Ifnl3, Igf2, Il10, Il12a, Il12b, Il13, Il17d, Il18, Il1rl1, Il2, Il21, Il22b, Il27,
Il33, Il4, Il5, Il6, Il9, Isg15, Itgb6, Itih4, Jak1, Keap1, Kir3dl1, Klrc1, Klrk1, Krt18, Krt8, Lep, Lepr, Lgals3, Lpar1, Mbl2, Mir107, Mir122, Mir146, Mir155, Mir22,
Mir223, Mpl, Mx1, Ncr1, Ncr3-ps, Nfkb1, Nfkbia, Pdcd1, Pdcd1lg2, Pdia3, Plau, Ppara, Ppp1r15a, Prdm1, Prdx5, Prf1, Slc11a1, Slc6a4, Smad4, Spp1, Stat2, Stat4, Sting1, Tap1, Tert,
Tlr2, Tlr3, Tlr4, Tlr9, Tnf, Tnfaip3, Tnfrsf1a, Tnfsf13b, Ube2l3, Usp18, Vdr, Vegfa, Xrcc1, Zc3h12a, Zfhx3
